Organism: Homo sapiens
Source: Gene Ontology annotations
Aspect: biological process
Evidence codes: IBA biological aspect of ancestor; IDA direct assay; IEA electronic annotation; IGI genetic interaction; IMP mutant phenotype; ISS sequence or structural similarity; NAS non-traceable author statement

Genes annotated directly (9):
- ACTN4 (actinin alpha 4): involved in, IDA PMID:22351778
- ALOXE3 (arachidonate epidermal lipoxygenase 3): involved in, ISS; IEA
- FAM120B (family with sequence similarity 120 member B): involved in, IBA
- NCOA1 (nuclear receptor coactivator 1): involved in, NAS PMID:16373399
- NCOA2 (nuclear receptor coactivator 2): involved in, NAS PMID:16373399
- PDK3 (pyruvate dehydrogenase kinase 3): involved in, IMP PMID:17669420
- PPARA: involved in, IDA PMID:12955147; ISS; IEA
- PPARG: involved in, IDA PMID:12955147; NAS PMID:16373399; IMP (occurs in smooth muscle cell of the pulmonary artery) PMID:20622039; IDA (part of negative regulation of extracellular matrix assembly) PMID:25704091; 2 more
- RXRA (retinoid X receptor alpha): involved in, IDA PMID:10195690; IDA PMID:9568716

Complexes and other annotated entities (2):
- PPARgamma-NCOA1 activated nuclear receptor complex: involved in, NAS PMID:16373399
- PPARgamma-NCOA2 activated nuclear receptor complex: involved in, NAS PMID:16373399

GO term: peroxisome proliferator activated receptor signaling pathway
A nuclear receptor-mediated signaling pathway initiated by a ligand binding to an intracellular peroxisome proliferator activated receptor (alpha, beta or gamma) of the nuclear receptor protein family, and ending with regulation of a downstream cellular process, e.g. transcription.
Identifier: GO:0035357
Synonyms: peroxisome proliferator activated receptor signalling pathway; peroxisome proliferator-activated receptor signaling pathway; PPAR signaling pathway
Parent terms: is a nuclear receptor-mediated signaling pathway
